Organism: Xenopus laevis
Source: Alliance of Genome Resources disease annotations
Evidence codes: IEA electronic annotation

Associated genes (6):
- myc.L (MYC proto-oncogene, bHLH transcription factor L homeolog): marker via orthology, IEA based on MYC (Hsa)
- prcc.S (proline rich mitotic checkpoint control factor S homeolog): implicated via orthology, IEA based on PRCC (Hsa)
- met.L (MET proto-oncogene, receptor tyrosine kinase L homeolog): implicated via orthology, IEA based on MET (Hsa)
- myc.S (MYC proto-oncogene, bHLH transcription factor S homeolog): marker via orthology, IEA based on MYC (Hsa)
- prcc.L (proline rich mitotic checkpoint control factor L homeolog): implicated via orthology, IEA based on PRCC (Hsa)
- met.S (MET proto-oncogene, receptor tyrosine kinase S homeolog): implicated via orthology, IEA based on MET (Hsa)

Disease: papillary renal cell carcinoma
A renal cell carcinoma that is characterized by the development of multiple, bilateral papillary renal tumors.
Identifier: DOID:4465
Synonyms: chromophil carcinoma of kidney; papillary kidney carcinoma; papillary renal cell carcinoma 1; PAPILLARY RENAL CELL CARCINOMA TYPE 1; RCCP1; sporadic papillary renal cell carcinoma
Parent terms: is a papillary carcinoma; is a renal cell carcinoma
